SOX10 (SRY-box transcription factor 10)
Homo sapiens, ChEA3 tissue library, muscle

Content: genes co-expressed with the factor in samples of this tissue

Co-expressed genes (300):
ZPR1 PLP1 DCAF12L2 OTOF ZNF302 OGN MMP9 BOC NDUFV3 SEMA6A DCLK3 DCHS2 ITM2A FNDC1 CCN3 C1QTNF3 DCAF12L1 GJA4 CHST1 EDA COL6A6 TSHZ2 EMILIN3 ADCYAP1R1 CAPN6
INS-IGF2 SELE PAX7 VWA1 ZFP36 TTYH2 ENPP6 PRND C11orf96 TMEM26 C1QTNF2 COL20A1 IGDCC4 SOSTDC1 PI15 LY6H KLF2 DRD5P1 NRK JUN DIPK1C AC240274.1 CXCL2 NOTCH1 VPREB1
COL27A1 DSCAM EEF1A1P11 ITPKB FOS FMNL3 SHISA6 CNTNAP4 DBX1 PEG10 ADCY1 TACR3 CD34 CHODL DNAJB1 NID1 MPZ HSPA1A GAS7 JUNB PROKR1 MADCAM1 PCDH12 FZD10 COL21A1
CDKN1C MPO BRD3 SEPTIN4 GCG KRT39 HSPA1B EGR1 FHDC1 PLAGL1 NFKBIA SPRY1 CETP MEOX2 GRIK3 PROM1 PRG3 TGFB3 THBS4 EGFL8 NRXN1 DHH EBF2 NPAS3 CALCR
MAGEL2 SKI GNA15 SH2D1A NCOA1 PEG3 TENM1 HSPA12B TRIM47 NEURL1B TPPP3 MATN2 ICAM1 ADAMTS4 CXCR4 TSPAN12 GPC4 N4BP1 MSL1 MIDEAS TNMD EVPL KRT5 GAREM1 EFS
AGTR1 NTNG1 CLCN5 CLSTN3 NNAT GPRASP1 AUTS2 JUND ASPN SCX TCF7L1 HIF3A CD93 IGSF1 TTC28 IL11RA KRT13 PLEKHG1 ARK2C EBF3 LRIG1 SOX7 OXER1 ZNF135 CTD-2576F9.1
ADAM22 PRR32 BAHCC1 CREBBP NHSL2 IL17RD KRT1 SCN7A KRT4 KRT15 KRT40 KREMEN1 ERBB3 COL24A1 ZNF704 CCL15-CCL14 INSRR ARMCX4 SSC5D TIMD4 GFRA1 AC104389.2 TSPAN11 RP11-815J4.7 HBG2
PHF2 CROCCP1 HS3ST6 PECAM1 BRD4 DUSP8 MAML1 GFRA2 AHDC1 CDH5 RNF144A GABRQ SPP1 MED12 ZNF536 BEGAIN CCL3 CITED1 KRT10 EP400 PRTN3 SOX8 KCNE5 HIC1 DUSP16
LSM3P3 TCF4 SFRP2 SCEL VSTM4 PARM1 AGTR2 TCF7L2 MYO15B GLI3 ICOSLG DCHS1 AVPR1B ANKRD65 S100A14 PLVAP CRTC3 KDM2A APLNR BCL3 EGFL6 UCMA SQSTM1P1 DOC2B SACK1C
FCER2 SLC7A10 IVL RPS16P9 DOCK6 SORCS2 RALGDS ARHGAP36 ATF7 BCL11B TCEAL7 KERA POGZ KCNA1 HOXD1 TRIM29 AGAP1 IL17B RARA MPPED1 LMTK1 IGF2 PRDM11 SIN3A OLFML2A
HES5 FOXN1 MTCL2 KRTDAP CDH19 KIF24 CCL19 AC255361.1 SOCS3 MAPK8IP1 CACNA1H TNFRSF18 KMT2B NFIB KCNJ8 MARCKS KREMEN2 TIPE1 PRIMA1 NOTCH3 TIE1 ZNF662 CCL21 TMTC2 CACNG4
KLF4 NRARP PUM2 NBPF1 NKD1 KLHL13 ATXN1L DCX SPARCL1 NECTIN1 DCT SH3BP2 IL3RA TCEAL5 CCDC88C MCAM MYO16 USP42 EFCAB14 RHOB CREB5 EDAR KLHDC10 STARD9 HBG1
